Organism: Homo sapiens
Source: HGNC gene groups

Members (3):
- RGMA
- RGMB
- HJV (hemojuvelin BMP co-receptor)

Gene group: Repulsive guidance molecule family
The repulsive guidance molecule (RGM) family function as co-receptors that enhance cellular responses to BMP ligands.   RGM family members are differentially expressed in a wide range of tissues, and have been suggested to have diverse biologic roles ranging from repulsive axonal guidance, neural tube closure, neuronal differentiation, cell survival, axonal regeneration after injury, immunity, inflammation, and iron homeostasis regulation. References: PMID:28007423, PMID:23029472, PMID:27072365.
Identifier: HGNC group 1587
